Organism: Mus musculus
Source: Gene Ontology annotations
Aspect: biological process
Evidence codes: IBA biological aspect of ancestor; IC inferred by curator; IDA direct assay; IEA electronic annotation; IMP mutant phenotype; IPI physical interaction; ISO sequence orthology; ISS sequence or structural similarity; TAS traceable author statement

Genes annotated directly (50):
- Ahr (aryl-hydrocarbon receptor): involved in, IDA PMID:1314586; ISO; IEA
- Cdk7 (cyclin dependent kinase 7): acts upstream of or within, ISO | involved in, ISO
- Cdk9 (cyclin dependent kinase 9): acts upstream of or within, ISO | involved in, ISS; IEA; ISO
- Drap1 (DR1 associated protein 1): involved in, IBA
- Edn1 (endothelin 1): involved in, IDA (has input Hpse) PMID:27026367
- Ell3: involved in, IMP PMID:23273992; IEA
- Ercc2 (excision repair cross-complementing rodent repair deficiency, complementation group 2): involved in, ISS; IBA; IEA; ISO
- Fam170a (family with sequence similarity 170, member A): involved in, IDA PMID:22231842; IEA; ISO
- Foxe3 (forkhead box E3): acts upstream of or within, ISO PMID:10652278
- Gcm2 (glial cells missing homolog 2): involved in, ISS; ISO
- Glis3 (GLIS family zinc finger 3): involved in, IDA PMID:14500813
- Gm614 (predicted gene 614): acts upstream of or within, IDA (occurs in germinal center B cell) PMID:33193409; IMP (occurs in germinal center B cell) PMID:33193409
- Gtf2f2: involved in, IEA; ISS; ISO
- Gtf2h1: involved in, ISS; IBA; ISO
- Gtf2h2: involved in, ISS
- Gtf2h5: involved in, IBA
- Hif3a (hypoxia inducible factor 3, alpha subunit): acts upstream of or within, IPI with UniProtKB:P35869 PMID:9840812
- Klf13: acts upstream of or within, ISS PMID:11087666
- Lcor (ligand dependent nuclear receptor corepressor): acts upstream of or within, IDA PMID:12560079 | involved in, IEA
- Lcorl (ligand dependent nuclear receptor corepressor-like): acts upstream of or within, IDA PMID:12560079 | involved in, IEA
- Ldb1 (LIM domain binding 1): involved in, IDA PMID:15857913
- Lhx1 (LIM homeobox protein 1): involved in, IDA PMID:15857913
- Med1 (mediator complex subunit 1): acts upstream of or within, IC PMID:12093747 | involved in, TAS PMID:29519872
- Med13l (mediator complex subunit 13-like): acts upstream of or within, IC PMID:12093747
- Med16 (mediator complex subunit 16): acts upstream of or within, IC PMID:12093747 | involved in, IEA
- Med21 (mediator complex subunit 21): acts upstream of or within, IC PMID:12093747
- Med24 (mediator complex subunit 24): acts upstream of or within, IMP PMID:12093747
- Ndp (Norrie disease (pseudoglioma) (human)): acts upstream of or within, IMP (has input Adm; has input Aplnr; has input Plvap; has input Slc38a5; has input Apod) PMID:18978344
- Nfix (nuclear factor I/X): involved in, IMP PMID:23042739; IDA PMID:23964093; IMP PMID:25331604; IDA PMID:25960350; 2 more
- Nfkbiz (nuclear factor of kappa light polypeptide gene enhancer in B cells inhibitor, zeta): involved in, IMP PMID:20383124
- Polr2a: involved in, IEA; ISS; ISO
- Polr2c: involved in, ISS; IBA; ISO
- Polr2e: involved in, ISS; IBA; IEA; ISO
- Polr2f: involved in, ISS; IBA; IEA; ISO
- Polr2j: involved in, IEA; IBA
- Polr2k: acts upstream of or within, IDA PMID:8329119 | involved in, ISS; ISO
- Polr2l: involved in, ISS; IBA; ISO
- Pou5f1: acts upstream of or within, IDA PMID:1967980
- Rbmxl1 (RNA binding motif protein, X-linked like-1): involved in, ISS; ISO
- Scaf1 (SR-related CTD-associated factor 1): acts upstream of or within, ISO | involved in, ISO; IEA
- Sp6: acts upstream of or within, ISS PMID:11087666
- Stat3: acts upstream of or within, IDA PMID:11579100
- Taf13 (TATA-box binding protein associated factor 13): involved in, IEA; IBA
- Taf3 (TATA-box binding protein associated factor 3): acts upstream of or within, TAS PMID:11438666 | involved in, IEA
- Taf4 (TATA-box binding protein associated factor 4): acts upstream of or within, TAS PMID:11557891 | involved in, IEA
- Taf4b (TATA-box binding protein associated factor 4b): acts upstream of or within, TAS PMID:11557891 | involved in, IEA
- Taf7 (TATA-box binding protein associated factor 7): acts upstream of or within, IDA PMID:10438527 | involved in, IEA; ISO
- Tbp (TATA box binding protein): acts upstream of or within, IMP (occurs in 4-8 cell stage embryo) PMID:12411709 | involved in, ISS; IEA; ISO
- Thrap3 (thyroid hormone receptor associated protein 3): acts upstream of or within, IC PMID:12093747
- Xbp1 (X-box binding protein 1): involved in, IDA PMID:17612490; ISO; IEA

Genes annotated directly: involved in, ISO (15):
Chd5, Creb1, Ets1, Fosl2, Gm7324, Junb, Msx2, Myc, Nr5a1, Phrf1, Pou3f4, Rbmx, Scaf8, Stat5a, Stat5b

Genes annotated directly: involved in, IEA (20):
- Brf2
- Cdk12 (cyclin dependent kinase 12)
- Eloa (elongin A)
- Foxa2 (forkhead box A2)
- Gtf2i
- Gtf2ird1
- Nfil3 (nuclear factor, interleukin 3, regulated)
- Prdm4 (PR domain containing 4)
- Prrx1 (paired related homeobox 1)
- Prrx2 (paired related homeobox 2)
- Rpap1
- Snapc2 (small nuclear RNA activating complex, polypeptide 2)
- Snapc5 (small nuclear RNA activating complex, polypeptide 5)
- Supt16 (SPT16, facilitates chromatin remodeling subunit)
- Supt3 (SPT3, SAGA and STAGA complex component)
- Taf1 (TATA-box binding protein associated factor 1)
- Taf9b (TATA-box binding protein associated factor 9B)
- Tbpl1 (TATA box binding protein-like 1)
- Tbpl2 (TATA box binding protein like 2)
- Tfdp1

Genes annotated directly: involved in, ISO; IEA (7):
Fos, Fosb, Hnf1a, Jun, Jund, Nkx6-1, Pdx1

Genes annotated directly: acts upstream of or within, ISO (11):
Armc5, Cul3, Fbxo3, Ints11, Ints6, Nedd4, Ppp1ca, Ppp1r10, Ppp2ca, Ppp2r1a, Rbx1

Genes annotated directly: involved in, IEA; ISO (9):
- Med4 (mediator complex subunit 4)
- Gtf2e2
- Nkx2-9 (NK2 homeobox 9)
- Gtf2e1
- Gtf2a1
- Arrb2 (arrestin, beta 2)
- Gtf2a2
- Thra (thyroid hormone receptor alpha)
- Gcm1 (glial cells missing homolog 1)

Genes annotated directly: involved in, ISS; IEA; ISO (10):
Ddx21, Ercc3, Gtf2b, Gtf2h3, Gtf2h4, Polr2b, Polr2d, Polr2g, Polr2h, Polr2i

Further genes annotated to more specific terms (200):
Ncbp2, Cdc73, Pparg, Supt4a, Ice1, Nr1h3, Med23, Ice2, Med31, Setd1a, Smarcd1, Ints5, Egr1, Med28, Polr2m, Ell2, Sirt6, Med6, Rprd1b, Rad54l2, Sox10, Hira, Ints2, Ints15, Asf1b,
Vdr, Ints9, Glyr1, Med7, Kat8, Med22, Zmpste24, Kdm2a, Rtf1, Nelfe, Aicda, Hltf, Mnat1, Ints14, Brd7, Zic3, Brd3, Med18, Med25, Adrm1b, Sphk2, Fam47e, Tet3, Sirt7, Zc3h8,
Pcf11, Med14, Macroh2a1, Xrn2, Ell, Ssu72, Eloc, Ctr9, Supt4b, Elof1, Kdm1b, Taf7l, Arid5b, Ints13, Taf9, Prmt3, Dr1, Zmynd11, Med29, Atf2, Tceanc2, Asf1a, Med30, Ints10, Ssrp1,
Med15, Tet1, Smarca4, Taf7l2, Gtf2f1, Ints7, Rbbp5, Esr1, Eny2, Myocd, Med11, Med9, Mir744, Tox4, Taf5, Med8, Hemk2, Ncbp3, Ash2l, Pabpc1l, Znhit1, Ogg1, Rprd1a, Epop, Apobec1,
Med27, Eaf2, Rbm14, Ints1, Maz, Usp15, Vps72, Nelfcd, Padi2, Enpp1, Zbtb1, Ctcfl, Med19, Tet2, Men1, Nr1h2, Adrm1, Leo1, Nr3c1, Phf2, Tfcp2, Wdr5, Skic8, Tcea3, Usp7,
Gtf2a1l, Spi1, Kmt2a, Paf1, Brd2, Snapc3, Pcid2, Dpy30, Parp1, Atf4, Rara, Thrb, Med26, Nelfb, Atad2, Kdm5a, Wbp2, Ints3, Setx, Taf8, Ap3b1, Ncoa2, 4930402K13Rik, Elobl, Flna,
Med20, Med10, Med17, Rxra, Srebf1, Wdr82, Kat7, Ints8, Supt5, Atad2b, Taf2, Cdk11b, Elob, Taf11, Snapc1, Ccnh, Elp2, Usp21, Iws1, Taf10, Anxa2, Tceanc, Tcea2, Sgf29, Snapc4,
Ncoa1, Apex1, Taf6, Ints4, Zgrf1, Sp1, Taf12, Sub1, Nelfa, Trp53, Tcea1, Supt6, Taf6l, Ncbp1, Ep300, Setd2, S100a10, Ints12, Apobec2, C5ar1, Smarcb1, Eaf1, Rxrb, Sart3, Trmt112

GO term: transcription by RNA polymerase II
The synthesis of RNA from a DNA template by RNA polymerase II (RNAP II), originating at an RNA polymerase II promoter. Includes transcription of messenger RNA (mRNA) and certain small nuclear RNAs (snRNAs).
Identifier: GO:0006366
Synonyms: transcription from Pol II promoter; transcription from RNA polymerase II promoter
Parent terms: is a DNA-templated transcription
Child terms with annotated genes: RNA polymerase II promoter clearance (9); transcription initiation at RNA polymerase II promoter (157); transcription elongation by RNA polymerase II (71); termination of RNA polymerase II transcription (8); mRNA transcription by RNA polymerase II (49); snRNA transcription by RNA polymerase II (10); transcription pausing by RNA polymerase II (11)
